Wnt protein secretion
Danio rerio, ZFIN single-gene phenotypes, by affected structure or process

The controlled release of a Wnt protein from a cell.

Identifier: GO:0061355
Parent terms: is a protein secretion; is a signal release
Aspect: biological process

Genes whose perturbation gives this phenotype (1):
- porcn (porcupine O-acyltransferase): (disrupted) TL + MO1-porcn ZDB-PUB-120227-12
